GO term: basal dendrite morphogenesis
Species: Mus musculus
Database: Gene Ontology annotations
Description: The process in which the anatomical structures of a basal dendrite are generated and organized.
Identifier: GO:0150019
Parent terms: is a dendrite morphogenesis; part of basal dendrite development
Child terms with annotated genes: basal dendrite arborization (3)
Aspect: biological process
Evidence codes: IMP mutant phenotype; ISO sequence orthology

Genes annotated directly (1):
- Taok2 (TAO kinase 2): involved in, IMP (occurs in cerebral cortex neuron; occurs in cortical layer II; results in morphogenesis of dendritic branch; results in development of dendritic tree; occurs in cerebral cortex neuron) PMID:22683681; ISO

Further genes annotated to more specific terms (2):
Sema3a, Nrp1
